Organism: Homo sapiens
Source: Orphanet rare diseases and associated genes

Associated genes (3):
- BSND (barttin CLCNK type accessory subunit beta): disease-causing germline mutation(s), PMID:23110775
- CLCNKA (chloride voltage-gated channel Ka): disease-causing germline mutation(s) (loss of function), PMID:18310267 PMID:18776122 PMID:12920401
- CLCNKB (chloride voltage-gated channel Kb): disease-causing germline mutation(s) (loss of function), PMID:18310267 PMID:18776122 PMID:12920401

Disease: Bartter syndrome type 4
A form of Bartter syndrome characterized by maternal polyhydramnios, premature delivery, salt loss, polyuria and sensorineural deafness, associated with hypokalemic and hypochloremic metabolic alkalosis, increased levels of plasma renin and aldosterone, and low to normal blood pressure. Urinary calcium excretion rates are variable, and nephrocalcinosis is typically absent.
Identifier: ORPHA:89938
Parent terms: is a Rare syndromic genetic deafness; is a Bartter syndrome; is a Rare disorder potentially indicated for kidney transplant
